Organism: Homo sapiens
Source: Enrichr library UK Biobank GWAS v1
Set type: genes mapped to variants associated with a trait
Resource: https://www.ukbiobank.ac.uk/tag/gwas/

Genes (144):
HLA-E TANK TIMP4 SNX5 ILDR1 COL11A2 HECTD4 TCF7 SPEF2 STK25 FAP SLAMF6 EPS8L3 CX3CR1 OR14J1 TTC34 MACIR SCAND3 FGD2 TBC1D29P RPL11 RAB2A IFITM3 FLT3 ERBB3
HORMAD2 CBLB ATXN2 FOXE1 H1-5 GLTP ELMO1 AGO2 ACAP1 NR3C2 PDE10A SH2B3 HLA-A ARHGAP31 PNPT1 CLNK MAGI3 FAM133A MYL2 MXRA8 RAVER1 CPT1C IL2RA BTN3A2 NFKB1
PTPN22 RIPOR1 PPARG MYB TRIB2 LINC01550 TLR3 SASH1 WWOX SLC66A1 STAT4 OR12D2 SLC1A2 TYK2 ARID5B PSORS1C1 HLA-DQA1 IL21 IFNE FAM167A RASGRP1 LPP TRAFD1 CTLA4 INPP5B
NFATC1 EFCAB13 POU5F1B FAM76B DOK6 CAPZB GPR174 RPH3A UBASH3A GIGYF1 H4C8 VAV3 CD247 SPATA13 BACH2 PDE7B EDARADD LINC02912 RBPJ SUOX PTEN PTCD2 POP7 AURKAIP1 LPAR4
TNFSF11 ABCF1 PLGRKT C12orf42 NTRK1 CCR8 UQCC2 PLEKHA1 CARMIL1 VARS1 CD69 B3GNT2 PLIN3 RPL6 BLK FAM30A JUND LRRC36 INSR USP25 PDE8B NKX2-3 ADCY7 IRF4 XKR6
CEP43 TPO IQCN TG C1QTNF6 CHRNA9 FEN1 CAMK4 GLIS3 CAMSAP2 SIK3 TNXB POGLUT1 RAD51B MSRA FKBP5 PRSS16 ID2 FADS1

Set: Self-reported hypothyroidism/myxoedema 20002 1226
